GO term: proline dehydrogenase activity
Species: Escherichia coli K-12
Database: Gene Ontology annotations
Description: Catalysis of the reaction: L-proline + a quinone = (S)-1-pyrroline-5-carboxylate + a quinol + H+.
Identifier: GO:0004657
Synonyms: proline oxidase activity
Parent terms: is a oxidoreductase activity, acting on the CH-NH group of donors, quinone or similar compound as acceptor
Aspect: molecular function
Evidence codes: IDA direct assay; IEA electronic annotation; IMP mutant phenotype

Genes annotated directly (1):
- putA (fused DNA-binding transcriptional repressor/proline dehydrogenase/1-pyrroline-5-carboxylate dehydrogenase PutA): enables, IDA PMID:12009917; IDA PMID:1618807; IMP PMID:19140736; IDA PMID:22040654; 2 more
